Organism: Homo sapiens
Source: Gene Ontology annotations
Aspect: molecular function
Evidence codes: IBA biological aspect of ancestor; IEA electronic annotation; IMP mutant phenotype; TAS traceable author statement

Genes annotated directly (2):
- PAX8 (paired box 8): enables, TAS PMID:9590296
- TSHR: enables, IMP PMID:11847099; TAS PMID:8552586; TAS; IEA; 1 more

GO term: thyroid-stimulating hormone receptor activity
Combining with thyroid-stimulating hormone to initiate a change in cell activity.
Identifier: GO:0004996
Synonyms: thyroid stimulating hormone receptor activity; thyrotropin receptor; TSH receptor activity
Parent terms: is a G protein-coupled receptor activity; is a protein-hormone receptor activity
